oligosaccharyltransferase complex binding
Gallus gallus, Gene Ontology annotations

Binding to an oligosaccharyltransferase complex.

Identifier: GO:0062062
Parent terms: is a protein-containing complex binding
Aspect: molecular function
Evidence codes: IBA biological aspect of ancestor

Genes annotated directly (1):
- TMEM258 (transmembrane protein 258): enables, IBA
